# DNA replication initiation

Organism: Rattus norvegicus
Source: Gene Ontology annotations
Aspect: biological process
Evidence codes: IBA biological aspect of ancestor; IEA electronic annotation; ISO sequence orthology; ISS sequence or structural similarity

The process in which DNA-dependent DNA replication is started; it begins when specific sequences, known as origins of replication, are recognized and bound by the origin recognition complex, followed by DNA unwinding.

Genes annotated directly (17):
- Orc3 (origin recognition complex, subunit 3): involved in, IBA; ISO
- Gins3 (GINS complex subunit 3): involved in, IBA
- Pola2 (DNA polymerase alpha 2, accessory subunit): involved in, IBA; ISO
- Orc1 (origin recognition complex, subunit 1): involved in, IBA; ISO
- Orc5 (origin recognition complex, subunit 5): involved in, IEA; ISO
- Mcm2 (minichromosome maintenance complex component 2): involved in, IEA; ISO
- Orc6 (origin recognition complex, subunit 6): involved in, IBA; IEA; ISO
- Ccne1 (cyclin E1): acts upstream of or within, ISO
- Donson (DNA replication fork stabilization factor DONSON): acts upstream of or within, ISO
- Prim2 (DNA primase subunit 2): involved in, IBA; IEA; ISO
- Mcm10 (minichromosome maintenance 10 replication initiation factor): involved in, IEA; IBA; ISO
- Orc4 (origin recognition complex, subunit 4): involved in, ISS; IBA; ISO
- Pola1 (DNA polymerase alpha 1, catalytic subunit): involved in, ISS; ISO
- Prim1 (DNA primase subunit 1): involved in, IEA; ISO
- Orc2 (origin recognition complex, subunit 2): involved in, IBA; IEA; ISO
- Ccne2 (cyclin E2): acts upstream of or within, ISO
- Cdc6 (cell division cycle 6): involved in, IEA; IBA

Genes annotated directly: involved in, IEA (6):
- Cdc45 (cell division cycle 45)
- LOC134479640 (DNA primase small subunit)
- Mcm7 (minichromosome maintenance complex component 7)
- Mcm5 (minichromosome maintenance complex component 5)
- Mcm4 (minichromosome maintenance complex component 4)
- Mcm3 (minichromosome maintenance complex component 3)

Further genes annotated to more specific terms (1):
Cdt1

Identifier: GO:0006270
Synonyms: DNA-dependent DNA replication initiation
Parent terms: is a DNA metabolic process; part of DNA-templated DNA replication
Child terms with annotated genes: cell cycle DNA replication initiation (6)
